ZNF506 (Homo sapiens): relations recorded in curated interaction databases

ZNF506 interacts with APEX1 (BioGRID) [PMID 28986522]; ARHGAP24 (BioGRID) [PMID 36168627]; PML (BioGRID) [PMID 16412420].